Amyloidosis
Homo sapiens, Enrichr library GeDiPNet 2023

Set type: genes associated with a disease
Resource: http://gedipnet.bicnirrh.res.in/

Genes (29):
ACHE, APOA1, APOA1-AS, APOC2, APOC3, APOE, APP, B2M, CBX7, CCND1, DNAH11, FGA, GPNMB, GSN, HMOX1, IL31RA, LIG4, LINC00457, LINC02343, LYZ, OSMR, POLA1, PSEN1, RET, SMARCD3,
TNFRSF1A, TSEN54, TTR, ZDHHC13
